# ZBTB22 (zinc finger and BTB domain containing 22)

Organism: Homo sapiens
Source: ChEA3 tissue library, cervix
Content: genes co-expressed with the factor in samples of this tissue

Co-expressed genes (300):
ORMDL3, ZBTB4, ALAD, THAP8, TEAD2, CAVIN3, DNAL4, LDB1, ATAT1, MAPRE3, PGAP3, CYTH3, HOMER3, FDXR, CD81, DHRS12, NAB2, PMM1, BORCS6, RAB3IL1, MAPKAPK2, KCTD2, TRADD, DBN1, TMEM198,
GNL1, TPM2, MAP3K3, TEF, VCF1, TAB1, TULP3, PLD2, UBTD1, EVI5L, CCDC102A, MSRB3, SAP30L, RAB35, DDAH2, SNPH, CYB5R3, TESK1, BFSP1, INAFM1, CD99L2, ROGDI, ZNF524, ATOH8, TSPAN9,
RAB11FIP3, PHETA2, BAMBI, ANO10, EVA1B, PARVA, BAX, JOSD2, KIF3C, MAPK7, RING1, VAT1, INO80B, SLC38A12, PLPP1, HPCA, ATXN7L3, GJD3, CCDC107, CCDC61, KEAP1, TP53I3, FOXJ2, CLDN23, SOX12,
DYRK3, GPSM1, SPSB1, GOLM1, MIR1199, RANBP9, MEX3D, TLE5, TMCC2, SAP130, FOXL2, POLDIP3, NBL1, REXO2, TMEM240, CDR2, SHISA4, LMO4, MAPK3, SAT2, CADM4, MEX3A, VPS37D, SSC5D, SMIM1,
DAPK3, RANBP10, LRP3, STIMATE, RTN2, PRRX2, TBC1D16, BOK, SHISAL1, PPP5C, FAM171A2, CD63, IP6K1, RCN3, HABP4, YIPF2, DUX4L26, HDLBP, SNRNP70, HYAL2, SEMA6C, ABCA4, ROM1, RECK, PBXIP1,
MPG, PMEL, ITM2C, ACOT1, CNOT12, TWF2, PLEKHA4, IRF2BP1, THRA, ERF, MARCKSL1, RAD21L1, EMC6, MEX3B, GPC2, SH3BGR, CHD3, RP5-1187M17.10, SNAPC2, CCDC92, ZDHHC7, TMEM115, CMC4, CYP39A1, HOXD11,
ZNF428, RETREG2, RBFOX2, NHLRC4, CSNK1G2, LZTS2, OAF, STBD1, ETV2, ZNF521, FBLN1, GPRASP2, PHETA1, GPRC5B, UNC119, SLC39A7, GNA12, PCGF2, PIAS3, BIN1, CTDSP2, TCF21, SHBG, AAMP, CARD19,
LHPP, PIP4K2B, BTN3A3, CRACD, MTA3, ZDHHC3, CHPF, MOB2, AGPAT1, MPND, UBE2E3, CANT1, SAMD14, NRBP1, PRX, PHF2, PEX39, EPDR1, B4GALT2, PEBP1, TCEAL1, TIMP2, ZCCHC24, UBTF, LTBP3,
XKR8, ITGB5, BAHCC1, FBH1, PLPPR2, MRPL38, C6orf89, ZNF837, OR13E1P, ANXA6, CKAP4, ATP6V1G2, UBQLNL, TRIR, SELENOM, PEX14, FAM89B, ISCU, GOLGA2, ADAMTS7, TECTA, ELFN1, SGCA, AXIN2, RBMXP4,
COL9A2, TSLIG3A, MRPL23, VSIG10L, MTCH1, SCAND1, WFS1, FBXL19, RAB11B, PCDHGB2, TRAPPC3, MAGEF1, MLF2, RHBDF1, MRPL41, WWTR1, CTU1, FZD2, TRAPPC1, AP2M1, DPYSL3, HSD17B14, PHYH, PTPRA, YPEL2,
FBXL15, NLGN2, PXDNL, TNFSF4, TBCB, NUMBL, VGLL4, MTSS2, CDR2L, PKIG, TRABD, ETV1, IRS2, GPX4, AP1S1, AC069368.3, ABHD8, IRS1, FKBPL, AL031664.1, KANK2, TOX2, ZMYND11, INTS15, TAX1BP3,
KREMEN2, PTOV1, CDC34, VASN, MAP1B, PAFAH1B3, LCNL1, NOL4, CNPPD1, SMPD1, MXD4, ZBTB47, ZNF362, CALM3, CHTF8, BLOC1S4, KLHDC8B, RRBP1, NR2F1, SPATC1L, LCA5, CBX8, NR2F2, STARD3, SDF4
